Organism: Candida albicans SC5314
Source: Gene Ontology annotations
Aspect: molecular function
Evidence codes: IBA biological aspect of ancestor; IEA electronic annotation

Genes annotated directly (1):
- CAALFM_C111100WA: enables, IEA; IBA

GO term: acireductone dioxygenase [iron(II)-requiring] activity
Catalysis of the reaction: 1,2-dihydroxy-5-(methylthio)pent-1-en-3-one + O2 = 4-methylthio-2-oxobutanoate + formate + H+.
Identifier: GO:0010309
Synonyms: 1,2-dihydroxy-3-keto-5-methylthiopentene dioxygenase activity; acireductone dioxygenase (Fe2+-requiring) activity
Parent terms: is a oxidoreductase activity, acting on single donors with incorporation of molecular oxygen, incorporation of two atoms of oxygen
